# calcium-activated cation channel activity

Organism: Nakaseomyces glabratus CBS 138
Source: Gene Ontology annotations
Aspect: molecular function
Evidence codes: IEA electronic annotation

Enables the transmembrane transfer of an inorganic cation by a channel that opens when a calcium cation has been bound by the channel complex or one of its constituent parts.

Genes annotated directly (3):
- CAGL0D05720g: enables, IEA
- CAGL0H02255g: enables, IEA
- CAGL0I07865g: enables, IEA

Identifier: GO:0005227
Synonyms: calcium activated cation channel activity
Parent terms: is a monoatomic ion-gated channel activity; is a ligand-gated monoatomic cation channel activity
